Disease: Aminoacylase 1 Deficiency
Species: Homo sapiens
Database: Rat Genome Database disease ontology annotations
Identifier: DOID:9003016
Synonyms: ACY1D; ACY1-RELATED CONDITION; Deficiency of the aminoacylase-1 enzyme; INBORN AMINOACYLASE DEFICIENCY
Parent terms: is a amino acid metabolic disorder
Evidence codes: EXP inferred from experiment; IAGP association of genotype and phenotype

Genes annotated directly (2):
- ZNF335 (zinc finger protein 335): IAGP from ClinVar
- ACY1 (aminoacylase 1): EXP from CTD; IAGP from OMIM
